# U2 snRNP

Organism: Schizosaccharomyces pombe
Source: Gene Ontology annotations
Aspect: cellular component
Evidence codes: EXP inferred from experiment; IBA biological aspect of ancestor; IDA direct assay; IEA electronic annotation; IPI physical interaction; ISS sequence or structural similarity

A ribonucleoprotein complex that contains small nuclear RNA U2, a heptameric ring of Sm proteins, as well as several proteins that are unique to the U2 snRNP, most of which remain associated with the U2 snRNA both while the U2 snRNP is free or assembled into a series of spliceosomal complexes.

Genes annotated directly (30):
- cwf29 (RNA-binding protein Cwf29): part of, IDA PMID:21386897; IBA
- ini1 (RING finger-like protein Ini1): part of, IDA PMID:21386897; IDA PMID:24014766; IBA
- lea1 (U2 snRNP-associated protein Lea1): part of, IDA PMID:21386897; IDA PMID:24014766; EXP PMID:26292707; IBA
- lsm2 (U6 snRNP-associated core protein): part of, EXP PMID:26292707
- lsm3 (U6 snRNP-associated protein Lsm3): part of, EXP PMID:26292707
- lsm4 (U6 snRNP-associated protein Lsm4): part of, EXP PMID:26292707
- lsm5 (U6 snRNP-associated protein Lsm5): part of, EXP PMID:26292707
- lsm6 (U6 snRNP-associated protein Lsm6): part of, EXP PMID:26292707
- lsm7 (U6 snRNP-associated protein Lsm7): part of, EXP PMID:26292707
- lsm8 (U6 snRNP-associated protein Lsm8): part of, EXP PMID:26292707
- msl1 (U2 snRNP-associated protein Msl1): part of, IDA PMID:24014766; EXP PMID:26292707
- prp10 (U2 snRNP-associated protein SF3B1): part of, IDA PMID:21386897; IDA PMID:24014766; IBA
- prp12 (U2 snRNP-associated protein): part of, IDA PMID:21386897; IDA PMID:24014766; IBA
- prp2 (U2 small nuclear RNA auxiliary factor small subunit, U2AF-59): part of, IDA PMID:24014766
- sap10 (splicing factor 3B): part of, IDA PMID:21386897; IBA
- sap114 (U2 snRNP-associated protein Sap114): part of, IDA PMID:21386897; IBA
- sap14 (Pre-mRNA branch site p14-like protein): part of, IDA PMID:21386897
- sap145 (U2 snRNP-associated protein Sap145): part of, IDA PMID:21386897; IDA PMID:24014766; IBA
- sap49 (U2 snRNP-associated RNA-binding protein Sap49): part of, IDA PMID:21386897; IBA; IEA
- sap61 (U2 snRNP-associated protein sap61): part of, IDA PMID:21386897; IDA PMID:24014766; IBA
- sap62 (U2 snRNP-associated protein Sap62): part of, IDA PMID:21386897; IBA
- smb1 (Sm snRNP core protein Smb1): part of, IDA PMID:21386897; IDA PMID:24014766; IBA
- smd1 (Sm snRNP core protein Smd1): part of, IDA PMID:21386897; IDA PMID:24014766; IBA
- smd2 (Sm snRNP core protein Smd2): part of, IDA PMID:21386897; IDA PMID:24014766; IBA
- smd3 (Sm snRNP core protein Smd3): part of, IDA PMID:21386897; IDA PMID:24014766; IBA
- sme1 (Sm snRNP core protein Sme1): part of, IDA PMID:21386897; IDA PMID:24014766; IBA
- smf1 (Sm snRNP core protein Smf1): part of, IDA PMID:21386897; IDA PMID:24014766
- smg1 (Sm snRNP core protein Smg1): part of, IDA PMID:21386897; IDA PMID:24014766; IBA
- SPOM_SPBC11C11.01 (U2-associated protein): part of, ISS
- uap2 (U2 snRNP-associated protein Uap2): part of, IPI with prp2 PMID:9371883; IBA

Identifier: GO:0005686
Synonyms: snRNP U2
Parent terms: is a spliceosomal snRNP complex
